# NONHSAG038845

Organism: Homo sapiens
Source: miEAA, NPInter mature

microRNAs (24):
hsa-miR-129-5p hsa-miR-142-3p hsa-miR-155-3p hsa-miR-196b-3p hsa-miR-200b-5p hsa-miR-200c-3p hsa-miR-21-3p hsa-miR-217-5p hsa-miR-301a-3p hsa-miR-301b-3p hsa-miR-340-5p hsa-miR-374a-3p hsa-miR-374b-3p hsa-miR-376c-3p hsa-miR-425-5p hsa-miR-429 hsa-miR-454-3p hsa-miR-489-3p hsa-miR-5590-3p hsa-miR-582-3p hsa-miR-590-3p hsa-miR-6835-3p hsa-miR-7-2-3p hsa-miR-877-3p
